Organism: Homo sapiens
Source: Enrichr library DisGeNET
Set type: genes associated with a disease
Resource: https://www.disgenet.org

Genes (75):
AHSA1 AIMP2 APOBEC3G ATN1 B3GAT1 CBR1 CCDC6 CCR5 CD9 CDKN3 CHP1 CORIN CREB1 CRK CRNKL1 CXCL8 CXCR4 EOMES EPHB2 ERVK-6 ERVW-1 F9 GPT GRAP2 HLA-B
HLA-C IDO1 IFNA1 IFNA13 IFNL3 IL18 IL1B IL2 IL33 IL4 IL6 IRF7 ITIH4 LDLR MAP2K7 MAPK1 MAPK14 MAPK8 MBL2 MBL3P MMP9 MRGPRF NOG NRSN1 PLAAT4
POLDIP2 POLE3 PRSS57 PSIP1 PTCH1 RBFOX2 RET RIGI RNF19A ROBO3 RUMY2 SELL SENP8 TAS2R38 TICAM1 TIMP1 TLR3 TLR4 TMED2 TNF TPPP TRAF3 TRBV20OR9-2 TRIM28 TRIM69

Set: Primary infection NOS
